Organism: Homo sapiens
Source: Enrichr library Rummagene kinases
Set type: gene sets mined from supplementary tables of open-access papers
Resource: https://rummagene.com/

Genes (207):
RARS1, CTPS1, TIMM23, TUBB4B, HSP90AB3P, NDUFS1, AKAP8L, FUS, HSPA1L, CAVIN2, SLC25A3, EEF1A1P5, BAG2, RPL31, KRT7, HSP90B2P, ACTA2, KRT75, SPTLC1, DNAJC10, RPL38, ASPH, MVP, RPL12, CCT6A,
RPS27, TUBB6, ALB, ESYT2, PABPC1, HNRNPUL1, RPS4X, HSP90AB1, HSPA9, ZZEF1, TFG, HSPA4L, DDX3X, JUNB, BAG4, RPL6, ACSL3, PSMC5, YAE1, ACADM, SLC7A5, COQ8A, KRT14, TTN, TIMM23B,
H1-2, RUVBL1, RPL11, RPL27, KRT13, KRT9, HNRNPA2B1, COPA, ATP1A1, RPS20, G3BP1, ATP1A2, KRT18, HSPA8, KRT6C, TUBB, TSLIG3A, TUFM, HSPB1, RPL37A, EPPK1, RPL7A, COP1, RPL24, HSPA5,
KRT2, RPS23, EPRS1, TUBA4A, PRSS1, PRSS3P2, LMNB1, YBX3, EWSR1, RUVBL2, VCL, PFKP, PRKDC, RPL4, HSP90AA4P, DDB1, PCNA, PRSS3, KRT1, STK40, RPL22, SKP1, JUND, RPS6, MGST3,
PDXK, KRT17, YBX1, TCP1, HNRNPH1, FKBP5, SLC25A11, TUBB3, PURA, EMD, DDX1, IARS1, KRT5, RPS19, DNAJB11, RPS3A, DLAT, RPS10, UQCRC2, SLC25A5, CCT8, DNAJA2, SLC25A13, RPL14, CCT2,
P4HA1, SSR1, RPLP0P6, TMEM33, DSP, HNRNPM, RPS2, RPS17, SLC25A12, RPL5, RPL19, PPP2CA, PCBP2, LGALS3BP, HNRNPK, TUBB2A, SSR4, TUBB1, HNRNPH3, HSPA4, KRT6A, PRSS2, GAPDH, RPLP2, AIMP2,
WRNIP1, KRT10, RPL36, PDHB, PRDX4, DDX17, RPL23, RPS13, HSP90AA1, RPL37AP8, RPLP0, BSG, HNRNPU, TAF15, NPM1, HSPD1, CAD, PABPC3, COL1A1, RPS24, EEF1A1, HNRNPF, ANXA2, TUBA1C, PKM,
C1QBP, RPL8, PLEC, RCN2, TIMM50, HSPH1, PRDX1, U2AF2, MSH6, MEA1, RPS8, ANXA2P2, HSP90B1, BAG3, KIAA1217, RPL15, ACTB, YWHAZ, FOSL2, S100A9, RPS3, ATP5F1A, CAVIN1, UGGT1, KRT6B,
SERPINH1, HADHA, KRT16, RPLP1, NUCLEOLIN, ATP5F1B, HNRNPA3

Set: PMC4891818-srep27114-s5.xls-STK40-symbol STK40
Study: PMC4891818
